C99
Homo sapiens, Enrichr library DepMap CRISPR GeneDependency CellLines 2023

Set type: genes whose CRISPR knockout reduces the fitness of a cancer cell line
Resource: https://depmap.org/

Genes (362):
ACD, ADSS2, AMBRA1, AMY2A, ANKRD39, ARHGEF33, ARHGEF5, ARMC10, ARMC6, ARMH1, ARSA, ARV1, ASCL5, ASS1, ATP1B3, ATP23, ATP5MC1, B4GALT3, BAHD1, BARD1, BAZ1B, BPNT1, BRI3, BRK1, C2orf68,
C8orf33, CA5A, CACYBP, CCDC62, CCDC87, CCND2, CD276, CDC25A, CDC42SE1, CEP131, CHKA, CHTOP, CIAO2A, CIDEC, CIT, CITED4, CKS2, CLK2, CMIP, CNIH4, COIL, COMMD6, COQ5, CORO6, COX5B,
CPAMD8, CR1L, CRACR2B, CRAMP1, CS, CSH2, CTAGE9, CTBP2, CTNNB1, CTSK, CYC1, CYP26A1, CYP2A13, DDN, DHRS4, DIP2B, DNAJA1, DOCK6, DPM2, DPM3, DROSHA, E2F1, ECHDC2, EDC4, EEF1AKMT3,
EIF3L, ELF3, EPC1, EPOP, ERAL1, ERBB2, ERCC6L2, EXOC2, EXOC8, FAAP100, FAF2, FAM219A, FAM229A, FAM50A, FANCD2, FBXL6, FBXO7, FBXW7, FOXK1, FOXL2, FOXO3, FPGS, FSCN1, GATAD2A, GCN1,
GGCX, GLI4, GLTP, GOLGA6B, GP1BB, GPR137C, GPX8, GSDMD, GSTM3, H1-2, H2AC25, H2AC7, H2AC8, H3C4, HAP1, HAPLN2, HES1, HJV, HM13, HNF1A, HNRNPUL2, HOXA11, HOXC10, HOXC5, HSF1,
HSPA6, IER3IP1, IGF1R, INHBE, INS, IQGAP3, IRF2BP2, IRS2, ISYNA1, JMJD6, JOSD1, KATNB1, KBTBD2, KCNJ9, KCNK12, KDM5C, KIAA1143, KIF14, KLF16, KLF5, KRAS, KRTAP10-9, KRTAP17-1, KRTAP4-3, LAGE3,
LAMTOR4, LARP1, LDLRAD1, LGALS3BP, LLPH, LOXL1, LPGAT1, LPO, LRRC10B, LRRC37B, LST1, LTB4R, LTF, MAP2K2, MARCHF5, MARCHF9, MCCD1, MDM2, MEAF6, MEIOC, METTL15, METTL17, METTL23, MRM2, MRPL24,
MRPL58, MRPL9, MRPS28, MRPS30, MT1G, MT1X, MT2A, MUS81, MYB, NAMPT, NAPRT, NCOA6, NDUFA2, NDUFB8, NDUFS3, NFATC2IP, NFE2L3, NFIA, NFKBIA, NFKBIE, NME2, NOCT, NPB, NRBF2, NUDT16L1,
NUTM2A, NXT1, ODF1, OLFML3, OR1E2, OR2T2, OR4C46, OR4D2, OR4K1, OR4N2, OR6C6, OR7G2, OR8A1, OS9, PABIR1, PAQR6, PARL, PC, PCIF1, PCNX3, PDZK1IP1, PEF1, PEX11B, PEX19, PHF12,
PIGH, PIGY, PIK3CA, PLAC9, PLEKHM1, PPM1D, PPM1G, PPP1R1A, PPP1R3E, PRDM14, PRRC2A, PSPC1, PTK2, PTTG1, PYM1, RAB10, RAB11A, RAB4A, RABL2A, RAC3, RAP2A, RASGRP2, RB1CC1, RCOR1, RDM1,
RELA, REX1BD, RHBDF1, RHOA, RHOF, RHPN1, RNF168, RPUSD2, RPUSD3, RRAGA, RSPH9, RTKN2, SCAND1, SCG5, SCNM1, SCYL1, SDF2L1, SDHAF1, SEPTIN4, SERINC4, SETD5, SGPP1, SH3BP5L, SIGLEC11, SLC22A13,
SLC25A18, SLC25A38, SLC25A5, SLC35E3, SLC39A10, SLC3A2, SLC47A2, SLC4A1AP, SLC9D1, SMG8, SMIM3, SMIM7, SOWAHC, SOX9, SPAG5, SPIC, SPTSSA, SRSF9, SSH1, SSH2, SSX5, STAMBP, STRC, STX10, STX4,
SUGP2, SUZ12, SV2A, SVBP, TACC3, TADA2A, TBX3, TCERG1, TCF7L2, TMED5, TMEM167A, TMSB10, TNNT2, TOR1AIP2, TOR2A, TOX4, TPM4, TRAF2, TRIM46, TRIM47, TRIM9, TSC22D2, TUBA1A, TUBB4B, TUBG2,
TWF1, TYRO3, UAP1, UBE2H, UBE2J2, UBE2O, UBE2Z, ULK2, UMPS, UQCRQ, USE1, USP17L13, USP18, USP19, UXS1, VCPIP1, VCPKMT, VOPP1, VPS4A, VPS4B, WDR26, WDR48, XKR7, YAP1, YPEL1,
YPEL3, YWHAG, ZFAND5, ZFC3H1, ZMYND10, ZNF106, ZNF174, ZNF205, ZNF34, ZNF638, ZNF687, ZNG1A
